Organism: Homo sapiens
Source: SMPDB, Enrichment Map gene sets

Genes (20):
GOT1 RARS2 DAO OTC NOS1 ASL EPRS1 PRODH ALDH4A1 CPS1 OAT GATM PYCR2 CKB ASS1 GLUD1 ARG1 SLC25A15 GAMT P4HA3

Pathway: Hyperprolinemia Type II
Identifier: SMP0000360
